nucleosome organization
Arabidopsis thaliana, Gene Ontology annotations

A process that is carried out at the cellular level which results in the assembly, arrangement of constituent parts, or disassembly of one or more nucleosomes.

Identifier: GO:0034728
Synonyms: nucleosome organisation
Parent terms: is a chromatin remodeling; is a protein-DNA complex organization
Child terms with annotated genes: nucleosome assembly (36); nucleosome disassembly (2)
Aspect: biological process
Evidence codes: IBA biological aspect of ancestor; IMP mutant phenotype

Genes annotated directly (4):
- AT1G21610 (wound-responsive family protein): involved in, IMP PMID:25600486
- AT1G63210 (Transcription elongation factor Spt6): involved in, IBA
- CHR5 (chromatin remodeling 5): involved in, IBA
- GTB1 (global transcription factor group B1): involved in, IBA

Further genes annotated to more specific terms (38):
- AT1G06760 (winged-helix DNA-binding transcription factor family protein)
- HMGA (high mobility group A)
- TRB3 (telomere repeat binding factor 3)
- TRB2 (Homeodomain-like/winged-helix DNA-binding family protein)
- AT3G15120 (P-loop containing nucleoside triphosphate hydrolases superfamily protein)
- AT5G59690 (Histone superfamily protein)
- NRP1
- AT4G37860 (SPT2 chromatin protein)
- HON4 (winged-helix DNA-binding transcription factor family protein)
- AT3G46320 (Histone superfamily protein)
- AT5G59970 (Histone superfamily protein)
- TRB1 (telomere repeat binding factor 1)
- NRP2 (NAP1-related protein 2)
- HIS1-3 (histone H1-3)
- AT2G30620 (winged-helix DNA-binding transcription factor family protein)
- HIRA (histone chaperone HIRA-like protein)
- FAS2 (Transducin/WD40 repeat-like superfamily protein)
- AT1G54240 (winged-helix DNA-binding transcription factor family protein)
- AT1G54230 (Winged helix-turn-helix transcription repressor DNA-binding protein)
- NAP1;3 (nucleosome assembly protein 1;3)
- AT1G72740 (Homeodomain-like/winged-helix DNA-binding family protein)
- FAS1 (chromatin assembly factor-1 (FASCIATA1) (FAS1))
- NAP1;2 (nucleosome assembly protein 1;2)
- AT1G07660 (Histone superfamily protein)
- AT2G22720 (SPT2 chromatin protein)
- HIS4 (histone H4)
- AT1G05910 (cell division cycle protein 48-related / CDC48-like protein)
- NAP1;1 (nucleosome assembly protein1;1)
- AT5G08780 (winged-helix DNA-binding transcription factor family protein)
- AT1G07820 (Histone superfamily protein)
- FKBP53 (FK506 BINDING PROTEIN 53)
- AT1G54260 (winged-helix DNA-binding transcription factor family protein)
- AT1G17520 (Homeodomain-like/winged-helix DNA-binding family protein)
- AT4G37210 (Tetratricopeptide repeat (TPR)-like superfamily protein)
- AT3G45930 (Histone superfamily protein)
- HON5 (high mobility group A5)
- NAP1;4 (nucleosome assembly protein1;4)
- AT3G53730 (Histone superfamily protein)
